Organism: Candidozyma auris
Source: Gene Ontology annotations
Aspect: biological process
Evidence codes: IEA electronic annotation

Genes annotated directly (1):
- B9J08_004364: acts upstream of or within, IEA

GO term: plasma membrane phospholipid scrambling
The movement of a population of phospholipid molecules from one leaflet of the plasma membrane bilayer to the opposite leaflet, resulting in loss of lipid asymmetry and surface exposure of phosphatidylserine (PS) and phosphatidylethanolamine (PE).
Identifier: GO:0017121
Synonyms: PL scrambling
Parent terms: is a plasma membrane organization; is a phospholipid translocation
